# Highly expressed in Mesenchymal stromal cell

Organism: Homo sapiens
Source: miEAA, Cellular miRNAome Highly expressed mature

microRNAs (17):
- hsa-let-7a-5p
- hsa-miR-100-5p
- hsa-miR-10a-5p
- hsa-miR-10b-5p
- hsa-miR-125a-5p
- hsa-miR-125b-5p
- hsa-miR-127-3p
- hsa-miR-143-3p
- hsa-miR-145-5p
- hsa-miR-191-5p
- hsa-miR-21-5p
- hsa-miR-22-3p
- hsa-miR-23a-3p
- hsa-miR-24-3p
- hsa-miR-26a-5p
- hsa-miR-92a-3p
- hsa-miR-99b-5p
